Organism: Rattus norvegicus
Source: Gene Ontology annotations
Aspect: biological process
Evidence codes: ISO sequence orthology; ISS sequence or structural similarity

Genes annotated directly (1):
- Nbn (nibrin): involved in, ISS; ISO

Genes annotated directly: acts upstream of or within, ISO (8):
Rad51b, Ints1, Ctr9, Rtf1, Smarca4, Ubtfl1, Pou5f1, Zfp830

Further genes annotated to more specific terms (20):
Zpr1, Dicer1, Prpf19, Brca2, Taf8, Esrrb, Sall4, Ncapg2, Acvr1c, Gins4, Palb2, Cops2, Pelo, Sbds, Chek1, Dmbt1, Gins1, Brd4, Ndel1, Setdb1

GO term: blastocyst growth
An increase in size of a blastocyst due to expansion of the blastocoelic cavity cell shape changes and cell proliferation.
Identifier: GO:0001832
Parent terms: is a developmental growth; part of blastocyst development
Child terms with annotated genes: inner cell mass cell proliferation (18); trophectodermal cell proliferation (4)
